# Eosinophil:Blood

Organism: Homo sapiens
Source: Enrichr library CellMarker Augmented 2021
Set type: marker genes of a cell type
Resource: http://biocc.hrbmu.edu.cn/CellMarker/

Genes (14):
- CD44 (CD44 molecule (IN blood group))
- CD48 (CD48 molecule)
- CD69 (CD69 molecule)
- CD81 (CD81 molecule)
- CEACAM5 (CEA cell adhesion molecule 5)
- CSF2RA (colony stimulating factor 2 receptor subunit alpha)
- CSF3R (colony stimulating factor 3 receptor)
- ICAM1 (intercellular adhesion molecule 1)
- IL2RA (interleukin 2 receptor subunit alpha)
- IL3RA (interleukin 3 receptor subunit alpha)
- IL4R (interleukin 4 receptor)
- IL5RA (interleukin 5 receptor subunit alpha)
- IL6R (interleukin 6 receptor)
- ITGAM (integrin subunit alpha M)
